# PIK3CD (phosphatidylinositol-4,5-bisphosphate 3-kinase catalytic subunit delta)

Organism: Homo sapiens
Source: KEA3, STRING library
Content: functional partners from STRING

Associated proteins (1717):
A1BG-AS1 ABCC8 ABCE1 ABL1 ABO ABTB1 ACAP1 ACBD3 ACKR5 ACLY ACSM3 ACTA1 ACTA2 ACTB ACTBL2 ACTC1 ACTG1 ACTG2 ACTL10 ACTL6A ACTL6B ACTL7A ACTL7B ACTL8 ACTL9
ACTN2 ACTR10 ACTR1A ACTR1B ACTR2 ACTR3 ACTR3B ACTR3C ACTR8 ACTRT1 ACTRT2 ACTRT3 ACVR1 ACVR1B ACVR1C ACVR2A ACVR2B ACVRL1 ADA2 ADCK1 ADCY4 ADCY5 ADCY6 ADCY7 ADCY9
ADRA1A ADRA1B ADRA1D ADRA2A ADRA2B ADRA2C ADRB1 ADRB2 ADRB3 AFF4 AFM AGPS AICDA AIF1 AIF1L AIRE AK6 AKNA AKT1 AKT1S1 AKT2 AKT3 ALDH16A1 ALK ALOX12
AMHR2 ANAPC1 ANK1 ANK2 ANK3 ANKAR ANKDD1A ANKDD1B ANKEF1 ANKFY1 ANKLE1 ANKMY2 ANKRA2 ANKRD27 ANKRD42 ANKRD44 ANKRD46 ANKRD49 ANKRD53 ANKRD60 ANKRD61 ANKRD65 ANKS6 APAF1 APBB1IP
AQR ARAF ARF1 ARF3 ARF4 ARF5 ARF6 ARHGAP22 ARHGAP30 ARHGAP4 ARHGAP45 ARHGAP9 ARHGDIA ARHGEF1 ARHGEF2 ARHGEF6 ARHGEF7 ARID4A ARID4B ARL1 ARL10 ARL11 ARL13B ARL14 ARL15
ARL16 ARL17A ARL17B ARL3 ARL4A ARL4C ARL4D ARL5A ARL5B ARL5C ARL6 ARL8A ARL8B ARL9 ARSL ARTN ASB2 ASB7 ASF1A ASF1B ASH1L ASPM ATAD2B ATCAY ATF2
ATG12 ATG13 ATG14 ATG5 ATG9A ATM ATP2A2 ATP6V1B1 ATP6V1B2 ATP6V1F ATRX ATXN2 ATXN2L ATXN7 ATXN7L1 AURKC AXIN1 B4GALNT2 BARD1 BAZ1A BAZ1B BAZ2A BAZ2B BCAT2 BCKDK
BCL11A BCL2L1 BCL3 BCR BDNF BECN1 BIN2 BIVM-ERCC5 BLK BLM BLNK BMPR1A BMPR1B BMPR2 BOLA2 BOLA2B BPTF BRAF BRCC3 BRD2 BRD3 BRD4 BRD8 BRDT BRWD1
BRWD3 BTK C5AR1 CABP1 CABP2 CABP4 CABP5 CABP7 CACNA1C CACNA1D CACUL1 CALB1 CALB2 CALM1 CALM2 CALM3 CALML3 CALML4 CALML5 CALML6 CALN1 CAMK2A CAMK2B CAMK2D CAMK2G
CAND1 CARD11 CARD16 CASK CASP1 CASP2 CASP3 CASP4 CASP9 CAT CBL CBLB CCAR1 CCNA1 CCNA2 CCNB1 CCNB2 CCNB3 CCNE1 CCNE2 CCNF CCNG1 CCNG2 CCNI CCNI2
CCNJL CCNO CCNP CCR7 CD180 CD19 CD27 CD28 CD37 CD38 CD40 CD40LG CD74 CD79A CD79B CDC14A CDC14B CDC20 CDC20B CDC25A CDC25B CDC25C CDC42 CDC42BPA CDC42EP3
CDC45 CDC6 CDC7 CDK1 CDK14 CDK15 CDK16 CDK17 CDK18 CDK2 CDK3 CDK4 CDK6 CDKN2A CDKN3 CDS1 CDS2 CECR2 CENPE CETN1 CETN2 CETN3 CFAP44 CHCT1 CHD1
CHD1L CHD3 CHD4 CHD5 CHD6 CHD7 CHD8 CHD9 CHEK1 CHEK2 CHP1 CHP2 CHRNA4 CHST14 CHTF18 CHUK CIB1 CIB2 CIB3 CIB4 CKAP5 CLDN10 CLIP4 CLK2 CLK4
CLXN CNOT1 COG5 COMT COP1 COPS5 COPS6 COQ7 CORO1A CPLANE2 CREBBP CRK CRKL CSDE1 CSF1R CSF2 CSF2RA CSF2RB CSH2 CSK CT55 CTLA4 CTNNB1 CTNNBIP1 CUL1
CUL3 CUL5 CUL9 CUX1 CUX2 CXCL12 CXCL13 CXCR4 CYBB CYTH1 CYTH4 DAD1 DAPP1 DCAF10 DCLRE1C DDC DDX60 DDX60L DEGS2 DENND3 DHX58 DIRAS1 DIRAS2 DIRAS3 DKK2
DMAP1 DMC1 DMWD DNA2 DNAAF2 DNAI4 DNAJC27 DNAJC6 DNLZ DNM2 DOCK2 DOCK8 DRC8 DRD1 DRD2 DRD3 DRD4 DRD5 DUSP1 DUSP10 DUSP12 DUSP13B DUSP14 DUSP15 DUSP16
DUSP18 DUSP19 DUSP2 DUSP21 DUSP22 DUSP23 DUSP26 DUSP28 DUSP29 DUSP3 DUSP4 DUSP5 DUSP6 DUSP7 DUSP8 DUSP9 DYNLL1 E2F1 E2F2 E2F3 E2F4 E2F5 E2F6 E2F7 E2F8
EFCAB11 EFCAB13 EFCAB3 EFCAB6 EFCAB7 EFCAB9 EFR3A EFR3B EGF EGFR EHMT1 EHMT2 EIF2AK1 EIF2AK4 EIF3F EIF3H EIF4E EIF4E1B EIF4E2 EIF4E3 EIF4EBP1 EIF4EBP2 ELP1 EML1 EML2
EML3 EML4 EML5 EML6 ENOX1 ENOX2 EP300 EP400 EP400P1 EPC1 EPC2 EPHA1 EPHB4 EPM2A EPS8 EPS8L1 EPS8L2 EPS8L3 ERAS ERBB2 ERBB3 ERBB4 ERCC4 ERCC5 ERCC6
ERCC6L ERCC6L2 ERMN ESPL1 ESR1 ETF1 EXO1 EXOC2 EZH1 EZH2 F8 FAHD1 FANCM FAR1 FAR2 FBH1 FBP1 FCER1G FCHSD1 FCHSD2 FEM1A FEM1B FEM1C FEN1 FER
FES FGA FGD1 FGD2 FGD3 FGD4 FGFR1 FGFR2 FGFR3 FGFR4 FGR FIG4 FKBP10 FKBP11 FKBP14 FKBP15 FKBP1A FKBP1B FKBP1C FKBP2 FKBP3 FKBP4 FKBP5 FKBP6 FKBP7
FKBP8 FKBP9 FLT1 FLT3 FLT4 FMN1 FMNL1 FN1 FNBP1 FNBP1L FOS FOXA1 FOXA2 FOXA3 FOXC1 FOXC2 FOXD1 FOXD2 FOXD3 FOXD4 FOXD4L1 FOXD4L3 FOXD4L4 FOXD4L5 FOXD4L6
FOXE1 FOXE3 FOXF1 FOXF2 FOXG1 FOXH1 FOXI1 FOXI2 FOXI3 FOXJ1 FOXJ2 FOXJ3 FOXK1 FOXK2 FOXL1 FOXL2 FOXM1 FOXN1 FOXN2 FOXN3 FOXN4 FOXO1 FOXO3 FOXO4 FOXO6
FOXP3 FOXQ1 FOXR1 FOXR2 FOXS1 FRK FYN FYRD1 FZD3 FZR1 G2E3 GAB1 GAB2 GAB4 GAK GAPDH GAPDHS GAPVD1 GART GCDH GCN1 GDF11 GDNF GEM GEN1
GFRA1 GFRA2 GFRA3 GFRA4 GINS2 GJA1 GJA5 GJC1 GLMP GMIP GNA11 GNA15 GNAI1 GNAI2 GNAI3 GNB1 GNB1L GNB2 GNB3 GNB4 GNB5 GNG10 GNG11 GNG12 GNG13
GNG2 GNG3 GNG4 GNG5 GNG7 GNG8 GNGT1 GNGT2 GP1BA GP1BB GP5 GP9 GPD2 GPN2 GPSM3 GRAP GRAP2 GRAPL GRB2 GRM2 GSK3A GSK3B GUCA1A GUCA1B GUCA1C
GZMB H2BC11 H2BC12 H2BC12L H2BC14 H2BC15 H2BC17 H2BC18 H2BC21 H2BC26 H2BC5 H2BC9 HACE1 HARS1 HARS2 HCK HCN4 HCST HDAC1 HDAC10 HDAC11 HDAC2 HDAC3 HDAC4 HDAC5
HDAC6 HDAC7 HDAC8 HDAC9 HELB HELLS HELZ HELZ2 HLTF HPCA HPCAL1 HPCAL4 HRAS HRH1 HSD17B12 HSD17B3 HSDL1 HSDL2 HSF1 HSF2 HSP90AA1 HTR1A HTR1B HTR2A HTR2C
HTR3A HTR7 HUNK IBTK ICOS IDE IFIH1 IFT122 IFT80 IGBP1 IGF1 IGF1R IGF2 IGHMBP2 IGHV3-11 IGLL5 IKBKB IKBKE IKZF1 IL10 IL17A IL2 IL2RA IL2RB IL2RG
IL3 IL3RA IL4 IL5 IL5RA IL6 IL6ST ILK IMMT ING1 ING2 ING3 ING4 ING5 INO80 INPP4A INPP4B INPP5B INPP5D INPP5E INPP5F INPPL1 INS INSR INSRR
INVS IP6K1 IP6K2 IP6K3 IPMK IRAK2 IRAK3 IRAK4 IRS1 IRS2 IRS4 IRX4 ITGA2 ITGA4 ITGAL ITGAM ITGB1 ITGB2 ITK ITPKB ITPKC ITPR1 ITPR2 ITPR3 ITSN1
ITSN2 JAK1 JAK2 JAK3 JAZF1 JPH1 JPH2 JPH3 JUN JUNB JUND JUP KANK1 KANK2 KANK3 KANK4 KAT2A KAT2B KAT5 KAT6A KAT6B KAT7 KAT8 KCNA4 KCNA5
KCNB1 KCNC1 KCND2 KCND3 KCNE1 KCNH2 KCNIP1 KCNIP2 KCNIP3 KCNIP4 KCNJ11 KCNJ12 KCNJ2 KCNJ4 KCNJ5 KCNN3 KCNQ1 KDR KHDRBS2 KIDINS220 KIF11 KIF12 KIF13A KIF13B KIF14
KIF15 KIF16B KIF17 KIF18A KIF18B KIF19 KIF1A KIF1B KIF1C KIF20A KIF20B KIF21A KIF21B KIF22 KIF23 KIF24 KIF25 KIF26A KIF26B KIF27 KIF2A KIF2B KIF2C KIF3A KIF3B
KIF3C KIF4A KIF4B KIF5A KIF5B KIF5C KIF6 KIF7 KIF9 KIFC1 KIFC2 KIFC3 KIT KITLG KIZ KLF15 KLF2 KLHL18 KMT2A KMT2B KMT2C KMT2D KMT5A KRAS KSR1
KSR2 LAPTM5 LCK LCP1 LCP2 LDB1 LDB2 LDHD LEKR1 LEP LIFR LIG1 LIG3 LIG4 LIMD2 LIMK1 LONRF2 LRBA LRP3 LRRC59 LRRC61 LRRK1 LRRK2 LRRN3 LYN
MAF1 MAGI2 MAGI3 MAGT1 MAP2K1 MAP2K2 MAP2K7 MAP3K1 MAP3K10 MAP3K11 MAP3K14 MAP3K19 MAP3K2 MAP3K21 MAP3K3 MAP3K7 MAP3K8 MAP3K9 MAP4K1 MAP4K2 MAP4K3 MAP4K5 MAPK1 MAPK11 MAPK12
MAPK13 MAPK14 MAPK15 MAPK3 MAPK4 MAPK6 MAPK7 MAPK8 MAPKAP1 MAPKAPK5 MARK3 MAST1 MATK MC4R MCL1 MCM10 MCM2 MCM3 MCM3AP MCM4 MCM5 MCM6 MCM7 MCM8 MCM9
MCMDC2 MEAF6 MED21 MED7 MEIOB MELK MET MGAM MIB1 MIB2 MICAL1 MICAL2 MICAL3 MLKL MLLT1 MLLT3 MLST8 MMP12 MON2 MOSPD1 MOSPD3 MOV10 MOV10L1 MPHOSPH8 MPL
MPND MRAS MRC1 MRE11 MRGBP MRPS5 MSH2 MSH3 MSH4 MSH5 MSH6 MSL2 MST1R MSTN MTERF1 MTOR MUS81 MX2 MYC MYD88 MYH6 MYH7 MYH9 MYL1 MYL10
MYL11 MYL12A MYL12B MYL2 MYL3 MYL4 MYL5 MYL6 MYL6B MYL7 MYL9 MYO1F MYO1G MYO3A MYO3B MYO9B MYSM1 NACC2 NAV1 NBEA NBN NCALD NCBP2 NCBP2L NCF4
NCK1 NCKAP1L NCS1 NFAT5 NFE2L1 NFKB1 NFKB2 NFKBIA NFKBID NFKBIE NFKBIZ NGFR NIM1K NLN NMRK1 NMRK2 NOTCH1 NPL NPRL2 NPRL3 NRAS NRBF2 NRDC NRG1 NRTN
NSD1 NSD2 NSD3 NSMCE2 NTRK1 NTRK2 NTS NUCLEOLIN NUP214 NWD1 NWD2 OCM OCM2 OCRL OGT ORC1 ORC2 PAK1 PARK7 PARVG PASK PBK PBRM1 PCNA PDCL2
PDGFRA PDGFRB PDIK1L PDK1 PDK2 PDK3 PDK4 PDPK1 PGR PGS1 PHF11 PHF21A PHF21B PHF6 PHF7 PHIP PHKA1 PHLPP2 PI3 PI4K2A PI4K2B PIDD1 PIF1 PIH1D1 PIH1D2
PIK3AP1 PIK3C2A PIK3C2B PIK3C2G PIK3C3 PIK3CA PIK3CB PIK3CG PIK3IP1 PIK3R1 PIK3R2 PIK3R3 PIK3R4 PIK3R5 PIK3R6 PIKFYVE PIM1 PIM2 PIM3 PINK1 PIP4K2A PIP4K2B PIP4K2C PIP4P1 PIP4P2
PIP5K1A PIP5K1B PIP5K1C PIP5KL1 PKDCC PKN1 PKN2 PKN3 PLAAT5 PLCB1 PLCB2 PLCB3 PLCB4 PLCD1 PLCD3 PLCD4 PLCE1 PLCG1 PLCG2 PLCH1 PLCH2 PLCL1 PLCL2 PLCZ1 PLD1
PLD2 PLD6 PLEK PLEKHA1 PLEKHA2 PLEKHA5 PLEKHA6 PLSCR1 PLSCR2 PLSCR3 POLA1 POLD1 POLE POLH POLI POLK POTEB2 POTEC POTED POTEE POTEF POTEG POTEH POTEI POTEJ
POTEM PPL PPP1R12C PPP1R16B PPP1R42 PPP3CA PPP3R1 PPP3R2 PPP4R3A PPP4R3B PPRC1 PREX1 PRF1 PRIM1 PRKAA1 PRKAA2 PRKAB1 PRKAB2 PRKACA PRKACB PRKACG PRKCB PRKCD PRKCE PRKCH
PRKCI PRKCQ PRKCZ PRKDC PRKG1 PRKG2 PRKX PRL PROM2 PRPF3 PRPF8 PSD4 PSMD14 PSMD7 PSME3 PSPN PTDSS2 PTEN PTK2 PTK2B PTPDC1 PTPN1 PTPN11 PTPN2 PTPN22
PTPN7 PTPRC PTPRF PUM1 PUM2 PVALB RAB11A RAB11B RAB11FIP3 RAB11FIP4 RAB12 RAB14 RAB25 RAB2A RAB2B RAB39A RAB39B RAB42 RAB44 RAB4A RAB4B RAB5A RABGEF1 RABL2A RABL2B
RAC1 RAC2 RAC3 RAD1 RAD17 RAD18 RAD21 RAD21L1 RAD23B RAD50 RAD51 RAD51B RAD51C RAD51D RAD52 RAD54B RAD54L RAD54L2 RAF1 RAG1 RAG2 RAI1 RALA RALB RAP1A
RAP1B RAP2A RAP2B RAP2C RASAL3 RASD1 RASD2 RASGRF2 RASGRP2 RASGRP4 RASL10A RASL10B RASL11A RASL11B RASL12 RASSF2 RB1CC1 RBSN RCVRN REC8 RECQL RECQL4 RECQL5 REM1 REM2
RERG RERGL RET REV1 REV3L RFC2 RFC3 RFC4 RFC5 RFX2 RFX3 RFX4 RFX5 RFX6 RFX7 RFX8 RHBDL3 RHEB RHEBL1 RHOA RHOB RHOBTB1 RHOBTB2 RHOBTB3 RHOC
RHOD RHOF RHOG RHOH RHOJ RHOQ RHOT1 RHOT2 RHOU RHOV RICTOR RIGI RIOK1 RIOK2 RIPK1 RIPK3 RIPK4 RIT1 RIT2 RNASEL RND1 RND2 RND3 RNF166 RNF222
RNF40 ROCK1 ROCK2 RPA1 RPA2 RPA4 RPIA RPL8 RPS6 RPS6KA1 RPS6KA2 RPS6KA3 RPS6KA6 RPS6KB1 RPS6KB2 RPS6KC1 RPS6KL1 RPTOR RRAD RRAGA RRAGB RRAGC RRAGD RRAS RRAS2
RRM1 RRM2 RRM2B RUVBL1 RUVBL2 RYR2 S1PR4 SACM1L SAMD1 SAMTOR SART3 SASH3 SBF2 SCGN SCN10A SCN1B SCN5A SCN9A SDHC SELL SESN1 SESN2 SESN3 SETBP1 SETD1A
SETD1B SETD2 SETD7 SETDB1 SETDB2 SETMAR SETX SF3B5 SFN SGF29 SGK1 SGK2 SGK3 SH2D1A SH3KBP1 SHANK1 SHANK2 SHC1 SHPRH SIN3A SIN3B SIRT1 SIRT5 SKIC8 SLC25A16
SLC2A6 SLC2A9 SLC6A3 SLC8A1 SLF1 SMARCA1 SMARCA2 SMARCA4 SMARCA5 SMARCAL1 SMG1 SMG7 SMPD2 SMUG1 SMYD1 SMYD2 SMYD3 SMYD4 SMYD5 SNCA SNRK SNX1 SNX10 SNX11 SNX12
SNX2 SNX22 SNX3 SNX30 SNX4 SNX7 SNX8 SOCS4 SOD2 SOS1 SOS2 SPATA21 SPI1 SPO11 SPX SRC SRCAP SRGAP1 SRGAP2 SRGAP2B SRGAP2C SRGAP3 SRMS SRPRB SSH1
SSH2 SSH3 SSRP1 STAMBP STAMBPL1 STARD9 STAT3 STK10 STK11 STK32A STK32B STK32C STK35 STK38 STK38L STK40 STN1 STX16 STYX STYXL1 STYXL2 SUGT1 SUPT20H SUPT3H SUV39H1
SUV39H2 SYK SYNJ1 SYNJ2 TAB1 TADA1 TADA2A TADA2B TADA3 TAF1 TAF10 TAF12 TAF1L TAF3 TAF5 TAF5L TAF6 TAF6L TAF7 TAF7L TAF9B TAGAP TAGLN TAPT1 TBCK
TBK1 TBL1X TBL1XR1 TBL2 TBP TBPL1 TBPL2 TBX21 TCF20 TECR TELO2 TEN1-CDK3 TEP1 TERT TESC TGFBR1 TGFBR2 TGM5 TH THEMIS2 THOP1 THRA THRB TIAM1 TIMELESS
TIPIN TIRAP TLR1 TLR10 TLR2 TLR3 TLR4 TLR5 TLR6 TLR7 TLR8 TLR9 TNF TNFRSF13C TNFSF13B TNIP1 TNK2 TNKS TNKS2 TNNC1 TNNC2 TNS1 TNS2 TNS3 TNS4
TOP2A TOP2B TOPBP1 TP53 TP53BP1 TPR TPTE TPTE2 TRAF2 TRIB1 TRIB2 TRIB3 TRIM23 TRIP10 TRIP12 TRPM1 TRPM2 TRPM3 TRPM4 TRPM5 TRPM6 TRPM7 TRPM8 TSC1 TSC2
TSEN54 TSPAN31 TSSK1B TSSK2 TSSK3 TSSK4 TSSK6 TTI1 TXK TYK2 UBA7 UBE2V1 UBE2V2 UBE3B UBR4 UBR5 UBTF UCK1 UCK2 UCKL1 UGT1A1 UGT1A10 UGT1A3 UGT1A4 UGT1A5
UGT1A6 UGT1A7 UGT1A8 UGT1A9 UGT2A2 UGT2A3 UGT2B10 UGT2B11 UGT2B15 UGT2B17 UGT2B28 UGT2B4 UGT2B7 UGT3A1 UGT3A2 UGT8 ULK1 ULK2 ULK3 UNK UPF1 UPF2 UPF3A UPF3B UPK2
UQCRFS1 USP10 USP32 UVRAG VAC14 VAPA VAPB VAV1 VAV2 VAV3 VDR VEGFA VPS11 VPS16 VPS18 VPS39 VPS52 VPS53 VPS54 VPS8 VSNL1 WAS WASL WDFY1 WDFY2
WDFY4 WDHD1 WDR17 WDR18 WDR20 WDR26 WDR33 WDR37 WDR38 WDR59 WDR7 WDR72 WDR77 WDSUB1 WDTC1 WIPF1 WIPF2 WIPF3 WRN XPO6 XRCC3 XRCC6 YAP1 YEATS2 YEATS4
YES1 YWHAB YWHAE YWHAG YWHAH YWHAQ YWHAZ ZAP70 ZC3H12A ZC3H12B ZC3H12C ZCCHC9 ZFAND4 ZGRF1 ZMYND15 ZNFX1 ZRANB3
